Candidozyma auris: curated Gene Ontology annotations
Source: UniProt-GOA
Evidence codes: IDA direct assay; IGI genetic interaction; IMP mutant phenotype; ISS sequence or structural similarity

Ras protein signal transduction (biological process, GO:0007265)
- B9J08_04499 (Adenylate cyclase): involved in, IMP PMID:37671881
- B9J08_01166 (Cell division control protein 25): involved in, IMP PMID:37671881

adhesion of symbiont to host (biological process, GO:0044406)
- SCF1 (Adhesin SCF1): involved in, IMP PMID:37769084

aggregation of unicellular organisms (biological process, GO:0098630)
- SCF1: involved in, IMP PMID:39297645

calcineurin-mediated signaling (biological process, GO:0097720)
- CNB1 (Calcineurin regulatory subunit CNB1): involved in, IMP PMID:40720551

cell aggregation (biological process, GO:0098743)
- SCF1: involved in, IMP PMID:39455573

cell wall beta-glucan metabolic process (biological process, GO:0034406)
- B9J08_05272 (GH16 domain-containing protein): involved in, IMP PMID:40628778

cell-cell adhesion (biological process, GO:0098609)
- B9J08_02633 (PA14 domain-containing protein): involved in, IMP PMID:40595627

cellular response to heat (biological process, GO:0034605)
- B9J08_04499: involved in, IMP PMID:37671881

cellular response to xenobiotic stimulus (biological process, GO:0071466)
- B9J08_04499: involved in, IMP PMID:37671881
- B9J08_04223 (Sterol 24-C-methyltransferase): involved in, IMP PMID:34915074
- B9J08_03092 (Letm1 RBD domain-containing protein): involved in, IMP PMID:39480072
- B9J08_04780 (Zn(2)-C6 fungal-type domain-containing protein): involved in, IMP PMID:32321822
- B9J08_03665 (E3 ubiquitin-protein ligase): involved in, IMP PMID:38014938; involved in, IMP PMID:39480072
- CNB1: involved in, IMP PMID:40720551
- B9J08_01595 (Fatty acid hydroxylase domain-containing protein): involved in, IMP PMID:37929964
- B9J08_01166: involved in, IMP PMID:37671881
- B9J08_02229 (Zn(2)-C6 fungal-type domain-containing protein): involved in, IMP PMID:39480072
- CRZ1 (Transcriptional regulator CRZ1): involved in, IMP PMID:40720551

chitin biosynthetic process (biological process, GO:0006031)
- B9J08_01887 (cAMP-dependent protein kinase): involved in, IMP PMID:37760005

ergosterol biosynthetic process (biological process, GO:0006696)
- B9J08_04223: involved in, IMP PMID:34915074
- B9J08_01595: involved in, IDA PMID:34516249

fungal-type cell wall biogenesis (biological process, GO:0009272)
- B9J08_05272: involved in, IMP PMID:40628778

fungal-type cell wall organization (biological process, GO:0031505)
- B9J08_02795 (Calcium-transporting ATPase): involved in, IMP PMID:34160238
- B9J08_01430 (Vanadate resistance protein): involved in, IMP PMID:34160238
- CAS5 (Cell wall integrity transcriptional regulator CAS5): involved in, IMP PMID:34730409

fungal-type cell wall organization or biogenesis (biological process, GO:0071852)
- CNB1: involved in, IMP PMID:40720551

mannose biosynthetic process (biological process, GO:0019307)
- B9J08_02795: involved in, IMP PMID:34160238
- B9J08_01430: involved in, IMP PMID:34160238

melanin metabolic process (biological process, GO:0006582)
- B9J08_01887: involved in, IMP PMID:37760005

negative regulation of filamentous growth (biological process, GO:0060258)
- B9J08_03801 (Histidine kinase/HSP90-like ATPase domain-containing protein): involved in, IMP PMID:30696744

negative regulation of filamentous growth of a population of unicellular organisms (biological process, GO:1900429)
- B9J08_00708 (Protein kinase domain-containing protein): involved in, IMP PMID:38904381

nutrient storage (biological process, GO:0170062)
- B9J08_04499: involved in, IMP PMID:37671881
- B9J08_01887: involved in, IMP PMID:37671881
- BCY1 (cAMP-dependent protein kinase regulatory subunit): involved in, IMP PMID:37671881
- B9J08_00647 (cAMP-dependent protein kinase): involved in, IMP PMID:37671881

positive regulation of transcription by RNA polymerase II (biological process, GO:0045944)
- CRZ1: involved in, IMP PMID:40720551

proteolysis (biological process, GO:0006508)
- B9J08_00017 (candidapepsin): involved in, IMP PMID:37780854

regulation of cellular response to drug (biological process, GO:2001038)
- B9J08_02229: involved in, IMP PMID:38206035

regulation of phenotypic switching (biological process, GO:1900239)
- B9J08_00693 (HTH APSES-type domain-containing protein): involved in, IMP PMID:40638387
- B9J08_03520 (BZIP domain-containing protein): involved in, IMP PMID:40638387
- B9J08_00699 (C2H2-type domain-containing protein): involved in, IMP PMID:40638387

regulation of protein catabolic process (biological process, GO:0042176)
- B9J08_03665: involved in, IDA PMID:38014938

regulation of secretion (biological process, GO:0051046)
- B9J08_04499: involved in, IMP PMID:37780854
- B9J08_01887: involved in, IMP PMID:37780854
- B9J08_01166: involved in, IMP PMID:37780854
- B9J08_00647: involved in, IMP PMID:37780854

response to methylglyoxal (biological process, GO:0051595)
- B9J08_01918 (Zn(2)-C6 fungal-type domain-containing protein): involved in, IMP PMID:35473297

response to starvation (biological process, GO:0042594)
- BCY1: involved in, IMP PMID:37671881

single-species biofilm formation (biological process, GO:0044010)
- IFF4109 (Adhesin IFF4109): involved in, IGI with CGD:CAL0000216887 PMID:37769084
- SCF1: involved in, IMP PMID:37769084

xenobiotic detoxification by transmembrane export across the plasma membrane (biological process, GO:1990961)
- CDR1 (Pleiotropic ABC efflux transporter of multiple drugs CDR1): involved in, IMP PMID:36836283

cell surface (cellular component, GO:0009986)
- SCF1: located in, IDA PMID:37769084

cytoplasm (cellular component, GO:0005737)
- CAS5: located in, IDA PMID:34730409

membrane (cellular component, GO:0016020)
- CDR1: located in, IMP PMID:36836283

nucleus (cellular component, GO:0005634)
- CRZ1: located in, IDA PMID:40720551
- CAS5: located in, IDA PMID:34730409

plasma membrane (cellular component, GO:0005886)
- CDR1: located in, IMP PMID:36836283

ATP hydrolysis activity (molecular function, GO:0016887)
- CDR1: enables, IMP PMID:36836283

C-5 sterol desaturase activity (molecular function, GO:0000248)
- B9J08_01595: enables, IDA PMID:34516249

DNA-binding transcription activator activity (molecular function, GO:0001216)
- B9J08_04780: enables, IMP PMID:32321822
- B9J08_01918: enables, IMP PMID:35473297
- B9J08_03520: enables, IMP PMID:40638387
- B9J08_00699: enables, IMP PMID:40638387

DNA-binding transcription activator activity, RNA polymerase II-specific (molecular function, GO:0001228)
- B9J08_02229: enables, IMP PMID:38206035

DNA-binding transcription repressor activity (molecular function, GO:0001217)
- B9J08_00693: enables, IMP PMID:40638387

L-glutamate dehydrogenase (NAD+) activity (molecular function, GO:0004352)
- B9J08_04946 (NAD-specific glutamate dehydrogenase): enables, IMP PMID:38178569

adenylate cyclase activity (molecular function, GO:0004016)
- B9J08_04499: enables, IMP PMID:37671881

aspartic-type endopeptidase activity (molecular function, GO:0004190)
- B9J08_00017: enables, IMP PMID:37780854

beta-glucosidase activity (molecular function, GO:0008422)
- B9J08_05272: enables, IMP PMID:40628778

copper ion binding (molecular function, GO:0005507)
- B9J08_03542 (superoxide dismutase): enables, IDA PMID:35179882

extracellular matrix binding (molecular function, GO:0050840)
- SCF1: enables, IMP PMID:37769084

guanyl-nucleotide exchange factor activity (molecular function, GO:0005085)
- B9J08_01166: enables, IMP PMID:37671881

histone H3K4 methyltransferase activity (molecular function, GO:0042800)
- B9J08_04239 (Histone-lysine N-methyltransferase, H3 lysine-4 specific): enables, IMP PMID:40394068

histone H3K79 methyltransferase activity (molecular function, GO:0031151)
- B9J08_02003 (Histone-lysine N-methyltransferase, H3 lysine-79 specific): enables, IMP PMID:40394068

host cell surface binding (molecular function, GO:0046812)
- SCF1: enables, IMP PMID:37769084

protein serine/threonine phosphatase activity (molecular function, GO:0004722)
- CNA1 (Calcineurin catalytic subunit CNA1): enables, ISS

sterol 24-C-methyltransferase activity (molecular function, GO:0003838)
- B9J08_04223: enables, IMP PMID:34915074
